Organism: Homo sapiens
Source: NetPath, Enrichment Map gene sets

Genes (4):
- CREB1 (cAMP responsive element binding protein 1)
- HDAC1 (histone deacetylase 1)
- HSPB1 (heat shock protein family B (small) member 1)
- PIK3R1 (phosphoinositide-3-kinase regulatory subunit 1)

Pathway: AndrogenReceptor
